Organism: Homo sapiens
Source: MSigDB 2026.2.Hs, GO biological process

Members (23):
HMGA2, TOP2A, SMARCB1, AICDA, PHB1, INPP5K, DDX56, APOBEC3D, PCBP2, CXCL8, FMR1, APOBEC3A, TMEM41B, PCBP3, VAPB, APOBEC3C, APOBEC3F, FBXL2, APOBEC3H, PCBP1, TOP2B, APOBEC3B, APOBEC3G

Set: GOBP_VIRAL_RNA_GENOME_REPLICATION
viral RNA genome replication
Exact source: GO:0039694
